Organism: Homo sapiens
Source: CellMarker 2.0
Tissue: Lung
Condition: Lung Adenocarcinoma

Marker genes (7):
- HP (haptoglobin): experiment (PMID 33972311)
- MUC4 (mucin 4, cell surface associated): experiment (PMID 33972311)
- MUC5B (mucin 5B, oligomeric mucus/gel-forming): experiment (PMID 34663877)
- SCGB1A1 (secretoglobin family 1A member 1): experiment (PMID 33144684, 34663877)
- SCGB3A1 (secretoglobin family 3A member 1): experiment (PMID 33144684, 34172935)
- SCGB3A2 (secretoglobin family 3A member 2): experiment (PMID 33144684)
- TFF3 (trefoil factor 3): experiment (PMID 33972311)

Cell type: Club cell (Clara cell), Lung, Lung Adenocarcinoma
Cell Ontology: CL:0000158
Papers: Single-cell RNA sequencing reveals heterogeneous tumor and immune cell populations in early-stage lung adenocarcinomas harboring EGFR mutations. Oncogene 2020 (PMID 33144684) | Resolving the Spatial and Cellular Architecture of Lung Adenocarcinoma by Multiregion Single-Cell Sequencing. Cancer discovery 2021 (PMID 33972311) | Aggressive early-stage lung adenocarcinoma is characterized by epithelial cell plasticity with acquirement of stem-like traits and immune evasion phenotype. Oncogene 2021 (PMID 34172935) | Single-cell RNA sequencing reveals distinct tumor microenvironmental patterns in lung adenocarcinoma. Oncogene 2021 (PMID 34663877)
